# negative regulation of telomere maintenance via telomere lengthening

Organism: Homo sapiens
Source: Gene Ontology annotations
Aspect: biological process
Evidence codes: IDA direct assay; IEA electronic annotation; IMP mutant phenotype; ISS sequence or structural similarity; NAS non-traceable author statement; TAS traceable author statement

Any process that stops, prevents or reduces the frequency, rate or extent of telomere maintenance via telomere lengthening.

Genes annotated directly (10):
- ERCC4 (ERCC excision repair 4, endonuclease catalytic subunit): involved in, IDA PMID:18812185
- TNKS2 (tankyrase 2): involved in, IMP PMID:25939383; IEA
- SLX4 (SLX4 structure-specific endonuclease subunit): involved in, IMP PMID:24012755
- TNKS (tankyrase): involved in, IMP PMID:25939383; IEA
- SLX1A (structure-specific endonuclease subunit SLX1A): involved in, IMP PMID:24012755
- MCRS1 (microspherule protein 1): involved in, IDA (has input TERT) PMID:15044100
- TERF1 (telomeric repeat binding factor 1): involved in, TAS PMID:11854288
- TERF2 (telomeric repeat binding factor 2): involved in, IMP PMID:24012755
- PARP1 (poly(ADP-ribose) polymerase 1): involved in, ISS
- PINX1 (PIN2 (TERF1) interacting telomerase inhibitor 1): involved in, NAS PMID:26194824

Complexes and other annotated entities (1):
- SLX4-TERF2 complex: involved in, IMP PMID:24012755

Further genes annotated to more specific terms (19):
ACD PML PIF1 NAT10 TEN1 CTC1 TP53 EXOSC10 TENT4B DCP2 POT1 HNRNPC TINF2 XRN1 GNL3L HNRNPU STN1 HNRNPA1 PARP3

Identifier: GO:1904357
Synonyms: down regulation of telomere maintenance via telomere lengthening; down-regulation of telomere maintenance via telomere lengthening; downregulation of telomere maintenance via telomere lengthening
Parent terms: is a negative regulation of telomere maintenance; is a regulation of telomere maintenance via telomere lengthening
Regulates: negatively regulates telomere maintenance via telomere lengthening
Child terms with annotated genes: negative regulation of telomere maintenance via telomerase (22)
